Organism: Homo sapiens
Source: Harmonizome dataset CellMarker Gene-Cell Type Associations
Set type: cell type
Association: gene-cell type associations by data aggregation
Measurement: association by data aggregation

Genes (52):
TLDC2, SNX20, TMT1A, HAPLN3, TIGIT, CCDC141, RNF214, PDP1, IL10RA, CTLA4, FAM110A, CPNE2, IKZF2, FCRL3, SAMHD1, SELPLG, PI16, ATP2B1, CASP2, GLRX, CD101, ANXA2P2, TTC39C, ENTPD1, FOXP3,
STAM, ISG20, CD52, CCM2, CLDND1, LMNA, FANK1, TRIM16, FCMR, CCR8, CMTM7, B3GNT2, CORO7, TTN, BIRC3, HPGD, TBC1D4, IL2RB, ACKR2, CORO7-PAM16, USP15, RTKN2, CD4, CCR4, F5,
IL2RA, KCNH8

Gene list: Regulatory T (Treg) cell_Peripheral blood_Human
Regulatory T (Treg) cell cell from Peripheral blood tissue from Human (CL_0000815) (CellMarker)
